Organism: Homo sapiens
Source: miEAA, miRPathDB WikiPathways mature

microRNAs (3):
hsa-miR-4480, hsa-miR-34a-5p, hsa-miR-203a-3p

microRNA set: Nanoparticle triggered regulated necrosis
